# HQ-415

Organism: Homo sapiens
Source: Probes & Drugs

Targets (4):
- IMPA1 (inositol monophosphatase 1): biochemical pActivity 5.6
- MAPT (microtubule associated protein tau): biochemical pActivity 4.95
- TGR: biochemical pActivity 6.55
- TP53 (tumor protein p53): biochemical pActivity 5.6
